GO term: genitalia development
Species: Drosophila melanogaster
Database: Gene Ontology annotations
Description: The process whose specific outcome is the progression of the genitalia over time, from its formation to the mature structure.
Identifier: GO:0048806
Synonyms: genital development
Parent terms: is a animal organ development; is a reproductive structure development; part of sex differentiation
Child terms with annotated genes: imaginal disc-derived genitalia development (27); male genitalia development (23); female genitalia development (8); genitalia morphogenesis (21)
Aspect: biological process
Evidence codes: IMP mutant phenotype

Genes annotated directly (2):
- abd-A (abdominal A): involved in, IMP PMID:16319117
- Srrm1 (Serine-arginine repetitive matrix 1): involved in, IMP PMID:24907259

Further genes annotated to more specific terms (31):
- Uvrag (UV-resistance associated gene)
- Dr (Drop)
- Dll (Distal-less)
- mys (myospheroid)
- Pvr (PDGF- and VEGF-receptor related)
- br (broad)
- N (Notch)
- Rab5 (Rab5)
- salm (spalt major)
- PDZ-GEF (PDZ domain-containing guanine nucleotide exchange factor)
- tnc (tenectin)
- TfAP-2 (Transcription factor AP-2)
- Myo31DF (Myosin 31DF)
- Btk (Bruton tyrosine kinase)
- Fas2 (Fasciclin 2)
- slpr (slipper)
- ix (intersex)
- bsk (basket)
- dsx (doublesex)
- otk2 (off-track2)
- salr (spalt-related)
- Myo61F (Myosin 61F)
- lz (lozenge)
- puc (puckered)
- scaf (scarface)
- Vps25 (Vacuolar protein sorting 25)
- ken (ken and barbie)
- hep (hemipterous)
- rpr (reaper)
- otk (off-track)
- Abd-B (Abdominal B)
